# CYP4F2

Organism: Homo sapiens
Source: Harmonizome dataset Pathway Commons Protein-Protein Interactions
Set type: interacting protein
Association: protein-protein associations from low-throughput or high-throughput protein-protein interaction data
Measurement: association by data aggregation

cytochrome P450, family 4, subfamily F, polypeptide 2. This gene encodes a member of the cytochrome P450 superfamily of enzymes. The cytochrome P450 proteins are monooxygenases which catalyze many reactions involved in drug metabolism and synthesis of cholesterol, steroids and other lipids. This protein localizes to the endoplasmic reticulum. The enzyme starts the process of inactivating and degrading leukotriene B4, a potent mediator of inflammation. This gene is part of a cluster of cytochrome P450 genes on chromosome 19. Another member of this family, CYP4F11, is approximately 16 kb away. [provided by RefSeq, Jul 2008] (NCBI Entrez Gene Database, 8529)

Genes (8):
UBC, ABL1, GRB2, SRC, HNF4A, CYB5A, NCK1, FYN

Link: http://www.ncbi.nlm.nih.gov/gene/8529
